selenide, water dikinase activity
Drosophila melanogaster, Gene Ontology annotations

Catalysis of the reaction: ATP + H2O + hydrogen selenide = AMP + 3 H+ + phosphate + selenophosphorate.

Identifier: GO:0004756
Synonyms: selenophosphate synthase activity
Parent terms: is a kinase activity; is a phosphotransferase activity, paired acceptors
Aspect: molecular function
Evidence codes: IBA biological aspect of ancestor; IDA direct assay; IEA electronic annotation; IMP mutant phenotype; ISS sequence or structural similarity; TAS traceable author statement

Genes annotated directly (1):
- Sps2 (Selenophosphate synthetase 2): enables, TAS PMID:11258485; IEA; ISS; IBA; 1 more

Shown not to apply (1):
- Sps1 (Selenophosphate synthetase 1): enables, TAS PMID:11258485; IMP PMID:19755423; IDA PMID:9398525
